# barbed-end actin filament capping

Organism: Arabidopsis thaliana
Source: Gene Ontology annotations
Aspect: biological process
Evidence codes: IBA biological aspect of ancestor; IDA direct assay; IEA electronic annotation

The binding of a protein or protein complex to the barbed (or plus) end of an actin filament, thus preventing the addition, exchange or removal of further actin subunits.

Genes annotated directly (5):
- FH19 (Actin-binding FH2 (formin homology 2) family protein): acts upstream of or within, IDA PMID:22947203
- CPA (Subunits of heterodimeric actin filament capping protein Capz superfamily): involved in, IEA; IBA
- AFH1 (formin homology 1): acts upstream of or within, IDA PMID:22947203
- CPB (Subunits of heterodimeric actin filament capping protein Capz superfamily): involved in, IEA; IBA
- AT2G43800 (Actin-binding FH2 (formin homology 2) family protein): acts upstream of or within, IDA PMID:30113309

Shown not to apply (1):
- VLN1 (villin-like 1): involved in, IDA PMID:15659626

Identifier: GO:0051016
Synonyms: barbed-end actin capping activity; barbed-end F-actin capping activity; plus-end actin filament capping activity; plus-end F-actin capping activity
Parent terms: is a actin filament capping
